Set: PMC6547541-13059 2019 1713 MOESM2 ESM.xlsx-PageRank DN-Unnamed 91
Species: Homo sapiens
Database: Enrichr library Rummagene signatures
Study: PMC6547541
Set type: gene sets mined from supplementary tables of open-access papers
Resource: https://rummagene.com/

Labelled down (19):
MED25, MPV17L2, MRTFB, OTUD7B, RBX1, SCAP, SMARCB1, TAF6, TARBP2, TNFRSF1B, TNFSF13, TNIP2, TRIB2, TRIM24, TRIM38, YAP1, ZBTB7A, ZFHX3, ZFP36
